Pathway: BIOCARTA_GLEEVEC_PATHWAY
Species: Homo sapiens
Database: MSigDB C2, Enrichment Map gene sets

Genes (19):
MAPK3, GRB2, MAP2K4, PIK3CA, HRAS, RAF1, MAPK8, MYC, BAD, CRKL, MAP2K1, PIK3R1, BCR, JUN, SOS1, STAT1, MAP3K1, STAT5B, FOS
